GO term: retinal ganglion cell axon guidance
Species: Bos taurus
Database: Gene Ontology annotations
Description: The process in which the migration of an axon growth cone of a retinal ganglion cell (RGC) is directed to its target in the brain in response to a combination of attractive and repulsive cues.
Identifier: GO:0031290
Synonyms: retinal ganglion cell axon pathfinding
Parent terms: is a axon guidance
Aspect: biological process
Evidence codes: IBA biological aspect of ancestor; IEA electronic annotation; ISS sequence or structural similarity

Genes annotated directly (4):
- ALCAM (activated leukocyte cell adhesion molecule): involved in, ISS
- ROBO2 (roundabout guidance receptor 2): involved in, IEA
- SLIT2 (slit guidance ligand 2): involved in, IBA; IEA
- PTPRM (protein tyrosine phosphatase receptor type M): involved in, ISS; IEA
